Muscle_Stepto09_161genes
Homo sapiens, GeneSigDB

TABLE 3. The 161 differentially expressed genes that were up-regulated in the trained compared with the control skeletal muscle.

Tissue: Muscle
Study organism: Human
Platform: Custom cDNA Array
Source paper: PMID 19204596, Table31

Genes (156):
ACKR4, ACSL6, ADAM3A, AGRN, AIFM1, AIP, ALOX15B, AMY1C, APLN, APOBEC1, ARHGAP45, ARHGAP6, ARMCX1, ARPP19, ARSF, ASMTL, ATF1, ATP5PB, ATP6V0A2, BCKDHB, BEST1, BPGM, CALCR, CAPN15, CAST,
CBR3, CCL22, CCL26, CD1A, CD8A, CDK11A, CDK2, CDSN, CFAP45, CHI3L1, CLEC3B, CLTB, CMC4, CNGB1, COL11A2, CSDE1, CSF2RA, CYB5D2, CYP3A7, CYP4B1, DLAT, DNAJA2, EFNB2, EIF3J, ENPEP,
EPAS1, ESM1, FLT4, FSTL3, FXN, GALE, GAS2, GBX2, GOT1, GPR34, GPX3, GRB7, GZMM, HOXD8, HUNK, INO80E, ITSN2, JPH3, KCNIP3, KCNMB3, KLK11, KRR1, LDB2, LDHB, LIFR,
LMO4, LMO7, LPAR6, MAG, MDH1, ME1, MED22, MSR1, MSRA, MTREX, MTRR, MTX1, MYL12A, NBEA, NDUFB2, NDUFB3, NDUFB8, NEDD1, NEK1, NOVA1, NRF1, NUP155, PALM2AKAP2, PCDH12, PDCD5,
PER3, PEX12, PF4, PLA2R1, PLEKHG6, PMS2, PPP1R12A, PRKG1, PRR5, PTBP3, PTPN4, PTPRE, PTPRO, PTS, RAPGEF5, RARRES1, REEP2, REV1, RHNO1, RORA, S100A2, SCFD1, SCHIP1, SDF4, SDHB,
SERPINB8, SGPL1, SH2D2A, SIRT6, SLC15A3, SLC16A7, SLC4A7, SLC6A12, SOS2, SOX12, SPRR1A, SSPN, STAC, SULT1C2, SYP, TBC1D22A, TCF21, TCF4, TEK, TGFBI, TGFBR2, TJP3, TRPS1, UCHL3, UQCRB,
UTRN, VEGFD, VSIG2, WDR45, ZDHHC2, ZSCAN26
